microRNA set: activation of blood coagulation via clotting cascade (GO:0002543)
Species: Homo sapiens
Database: miEAA, GO Annotations indirect mature

microRNAs (46):
hsa-let-7a-5p, hsa-miR-106a-5p, hsa-miR-106b-5p, hsa-miR-10a-5p, hsa-miR-124-3p, hsa-miR-130b-3p, hsa-miR-17-5p, hsa-miR-182-5p, hsa-miR-18a-3p, hsa-miR-18a-5p, hsa-miR-18b-5p, hsa-miR-192-5p, hsa-miR-20a-5p, hsa-miR-20b-5p, hsa-miR-218-5p, hsa-miR-223-3p, hsa-miR-224-5p, hsa-miR-26b-5p, hsa-miR-335-5p, hsa-miR-3609, hsa-miR-3620-3p, hsa-miR-3661, hsa-miR-375-3p, hsa-miR-3908, hsa-miR-4290,
hsa-miR-4422, hsa-miR-4453, hsa-miR-4476, hsa-miR-4538, hsa-miR-4735-3p, hsa-miR-4796-3p, hsa-miR-500b-3p, hsa-miR-508-3p, hsa-miR-519a-3p, hsa-miR-519b-3p, hsa-miR-519c-3p, hsa-miR-519d-3p, hsa-miR-526b-3p, hsa-miR-548ah-5p, hsa-miR-5695, hsa-miR-615-3p, hsa-miR-631, hsa-miR-6835-3p, hsa-miR-6876-5p, hsa-miR-93-5p, hsa-miR-935
